GO term: ADP-ribosylarginine-[protein] hydrolase activity
Species: Mus musculus
Database: Gene Ontology annotations
Description: Catalysis of the reactions: H2O + N(omega)-(ADP-D-ribosyl)-L-arginyl-[protein] = ADP-D-ribose + L-arginyl-[protein], and H2O + N(omega)-(ADP-D-ribosyl)-L-arginine = ADP-D-ribose + L-arginine.
Identifier: GO:0003875
Synonyms: ADP-ribosylarginine hydrolase activity; ADPribosylarginine hydrolase activity
Parent terms: is a hydrolase activity, hydrolyzing N-glycosyl compounds; is a catalytic activity, acting on a protein
Aspect: molecular function
Evidence codes: IBA biological aspect of ancestor; IEA electronic annotation; IMP mutant phenotype; ISO sequence orthology; ISS sequence or structural similarity

Genes annotated directly (2):
- Adprh (ADP-ribosylarginine hydrolase): enables, IMP PMID:8349667; IEA; ISS; IBA; 1 more
- Adprhl1 (ADP-ribosylhydrolase like 1): enables, IEA
